Organism: Homo sapiens
Source: miEAA, miRWalk GO mature

microRNAs (21):
hsa-miR-1-3p hsa-miR-100-5p hsa-miR-106b-5p hsa-miR-10a-5p hsa-miR-1226-3p hsa-miR-186-5p hsa-miR-221-3p hsa-miR-222-3p hsa-miR-23b-3p hsa-miR-26a-5p hsa-miR-26b-5p hsa-miR-32-5p hsa-miR-320a-3p hsa-miR-331-3p hsa-miR-335-5p hsa-miR-375-3p hsa-miR-497-5p hsa-miR-615-3p hsa-miR-760 hsa-miR-877-3p hsa-miR-92a-3p

microRNA set: GO0015937 coenzyme a biosynthetic process
